Organism: Bos taurus
Source: Gene Ontology annotations
Aspect: molecular function
Evidence codes: IBA biological aspect of ancestor; IEA electronic annotation

Genes annotated directly (3):
- PUS10: enables, IEA; IBA
- TRUB1: enables, IEA
- TRUB2: enables, IEA

GO term: tRNA pseudouridine(55) synthase activity
Catalysis of the reaction: uridine(55) in tRNA = pseudouridine(55) in tRNA.
Identifier: GO:0160148
Parent terms: is a tRNA pseudouridine synthase activity
